SRP72 (Homo sapiens): relations recorded in curated interaction databases

SRP72 interacts with ABCE1 (BioGRID) [PMID 35271311]; ABHD18 (BioGRID) [PMID 35271311]; ABT1 (BioGRID) [PMID 33961781]; ACE2 (BioGRID) [PMID 36057605]; ACOT7 (BioGRID) [PMID 35008187]; AGRN (BioGRID) [PMID 29872149]; AHI1 (IntAct/BioGRID) [PMID 26638075]; ANLN (BioGRID) [PMID 31586073]; ANOS1 (BioGRID) [PMID 33961781]; ATXN2 (BioGRID) [PMID 35271311]; AURKAIP1 (IntAct/BioGRID) [PMID 29568061]; AXDND1 (BioGRID) [PMID 33961781]; BCL6 (BioGRID) [PMID 35008187]; BECN1 (IntAct) [PMID 20562859]; BIRC3 (BioGRID) [PMID 30948266]; BRCA1 (BioGRID) [PMID 26831064]; BRIX1 (BioGRID) [PMID 35271311]; C11orf98 (BioGRID) [PMID 35271311]; CAND1 (IntAct/BioGRID) [PMID 21145461]; CANX (IntAct/BioGRID) [PMID 29568061]; CAPRIN1 (BioGRID) [PMID 35271311]; CASP3 (HPRD) [PMID 9857079]; CASP6 (HPRD) [PMID 9857079]; CC2D2A (IntAct/BioGRID) [PMID 26638075]; CCDC124 (BioGRID) [PMID 35271311].
SRP72 interacts with CDC42 (BioGRID) [PMID 31478661]; CDC5L (IntAct/BioGRID) [PMID 20467437, 26344197]; CEP128 (IntAct/BioGRID) [PMID 26638075]; CEP135 (IntAct/BioGRID) [PMID 26638075]; CEP19 (IntAct/BioGRID) [PMID 26638075]; CGAS (BioGRID) [PMID 30471916]; CHD3 (BioGRID) [PMID 28977666]; CHMP4C (BioGRID) [PMID 31586073]; CIT (BioGRID) [PMID 31586073]; CKAP4 (BioGRID) [PMID 34079125]; CKMT2 (BioGRID) [PMID 35271311]; CTCF (BioGRID) [PMID 35271311]; CUL3 (IntAct/BioGRID) [PMID 21145461]; CUL4A (BioGRID) [PMID 32235678]; DARS1 (BioGRID) [PMID 35271311]; DDRGK1 (BioGRID) [PMID 32807901]; DDX27 (BioGRID) [PMID 26344197]; DDX3X (BioGRID) [PMID 34445801]; DDX54 (BioGRID) [PMID 26344197]; DDX6 (BioGRID) [PMID 35271311]; DERL1 (BioGRID) [PMID 34079125]; DHX30 (BioGRID) [PMID 35271311]; DHX57 (BioGRID) [PMID 35271311]; DHX9 (BioGRID) [PMID 35271311]; DIMT1 (BioGRID) [PMID 35271311].
SRP72 interacts with DISC1 (IntAct) [PMID 31413325]; DLD (IntAct/BioGRID) [PMID 29128334]; DRG1 (BioGRID) [PMID 35271311]; EFTUD2 (BioGRID) [PMID 28515276]; EIF2S1 (BioGRID) [PMID 35271311]; EIF2S2 (BioGRID) [PMID 35271311]; EIF2S3 (BioGRID) [PMID 35271311]; EIF3A (BioGRID) [PMID 35271311]; EIF3B (BioGRID) [PMID 35271311]; EIF3C (BioGRID) [PMID 35271311]; EIF3D (BioGRID) [PMID 35271311]; EIF3E (BioGRID) [PMID 35271311]; EIF3G (BioGRID) [PMID 35271311]; EIF3H (BioGRID) [PMID 35271311]; EIF3I (BioGRID) [PMID 35271311]; EIF3J (BioGRID) [PMID 35271311]; EIF3K (BioGRID) [PMID 35271311]; EIF3L (BioGRID) [PMID 35271311]; EIF3M (BioGRID) [PMID 35271311]; EIF4A1 (BioGRID) [PMID 35271311]; EIF4E (BioGRID) [PMID 35271311]; EIF4G1 (BioGRID) [PMID 35271311]; EIF5 (BioGRID) [PMID 35271311]; EMC9 (BioGRID) [PMID 35271311]; EMD (BioGRID) [PMID 34079125].
SRP72 interacts with ENY2 (BioGRID) [PMID 35271311]; EP300 (BioGRID) [PMID 33742100]; ESR1 (IntAct/BioGRID) [PMID 31527615]; ESR2 (BioGRID) [PMID 29509190]; EZR (IntAct/BioGRID) [PMID 29568061]; FBL (IntAct/BioGRID) [PMID 29568061]; FBXW7 (BioGRID) [PMID 33658012]; FCHSD2 (IntAct/BioGRID) [PMID 18654987]; FGFBP1 (BioGRID) [PMID 33961781]; FOXO1 (BioGRID) [PMID 36964488]; FSCN1 (BioGRID) [PMID 31298480]; FTSJ3 (BioGRID) [PMID 26344197]; FXR1 (BioGRID) [PMID 35271311]; FZR1 (BioGRID) [PMID 33306668]; G3BP2 (BioGRID) [PMID 35271311]; GIMAP8 (BioGRID) [PMID 33961781]; GNL2 (BioGRID) [PMID 35271311]; GNL3 (BioGRID) [PMID 35271311]; GNL3L (BioGRID) [PMID 26344197]; GRSF1 (BioGRID) [PMID 32877691]; GSK3B (BioGRID) [PMID 30711629]; GSPT1 (BioGRID) [PMID 35271311]; GTPBP4 (BioGRID) [PMID 35271311]; H1-10 (BioGRID) [PMID 35271311]; H1-4 (BioGRID) [PMID 33961781].
SRP72 interacts with H2AC11 (BioGRID) [PMID 33961781]; H2AC13 (BioGRID) [PMID 33961781]; H2AC15 (BioGRID) [PMID 33961781]; H2AC16 (BioGRID) [PMID 33961781]; H2AC17 (BioGRID) [PMID 33961781]; H2AC4 (BioGRID) [PMID 27248496]; H2AC8 (BioGRID) [PMID 27248496]; H2BC3 (BioGRID) [PMID 27248496]; H3C1 (IntAct/BioGRID) [PMID 29568061]; H3C10 (IntAct/BioGRID) [PMID 29568061]; H3C11 (IntAct/BioGRID) [PMID 29568061]; H3C12 (IntAct/BioGRID) [PMID 29568061]; H3C2 (IntAct/BioGRID) [PMID 29568061]; H3C3 (IntAct/BioGRID) [PMID 29568061]; H3C4 (IntAct/BioGRID) [PMID 29568061]; H3C6 (IntAct/BioGRID) [PMID 29568061]; H3C7 (IntAct/BioGRID) [PMID 29568061]; H3C8 (IntAct/BioGRID) [PMID 29568061]; H4C1 (BioGRID) [PMID 27248496]; H4C11 (BioGRID) [PMID 27248496]; H4C12 (BioGRID) [PMID 27248496]; H4C13 (BioGRID) [PMID 27248496]; H4C14 (BioGRID) [PMID 27248496]; H4C15 (BioGRID) [PMID 27248496]; H4C16 (BioGRID) [PMID 27248496].
SRP72 interacts with H4C2 (BioGRID) [PMID 27248496]; H4C3 (BioGRID) [PMID 27248496]; H4C4 (BioGRID) [PMID 27248496]; H4C5 (BioGRID) [PMID 27248496]; H4C6 (BioGRID) [PMID 27248496]; H4C8 (BioGRID) [PMID 27248496]; H4C9 (BioGRID) [PMID 27248496]; HDGF (BioGRID) [PMID 21907836]; HDLBP (BioGRID) [PMID 36244648]; HEXIM1 (BioGRID) [PMID 29845934]; HLA-B (IntAct) [PMID 17353931]; HMGB2 (BioGRID) [PMID 35271311]; HNRNPA1 (BioGRID) [PMID 17643375]; HNRNPU (IntAct/BioGRID) [PMID 26496610]; HSPB1 (IntAct/BioGRID) [PMID 25277244]; IBTK (IntAct/BioGRID) [PMID 26496610]; IFI16 (BioGRID) [PMID 25693804]; ILF2 (BioGRID) [PMID 26186194]; JUN (IntAct) [PMID 25609649]; KIF14 (BioGRID) [PMID 31586073]; KIF21A (BioGRID) [PMID 22863883]; KIF23 (BioGRID) [PMID 31586073]; KTN1 (BioGRID) [PMID 35271311]; LARP1 (BioGRID) [PMID 35271311]; LARP7 (BioGRID) [PMID 29845934, 35271311].
SRP72 interacts with LAS1L (BioGRID) [PMID 35271311]; LIN28A (IntAct/BioGRID) [PMID 24778252, 33961781, 34816099]; LIN28B (BioGRID) [PMID 33961781]; LMBR1L (BioGRID) [PMID 31073040]; LRRC59 (BioGRID) [PMID 32788342, 34079125]; LSG1 (BioGRID) [PMID 35271311]; LYAR (BioGRID) [PMID 35271311]; MAGEB2 (BioGRID) [PMID 33961781]; MAPT (IntAct) [PMID 26269332, 35063084]; MCM2 (BioGRID) [PMID 25963833]; MEPCE (BioGRID) [PMID 17643375, 29845934, 35271311]; METAP2 (BioGRID) [PMID 35271311]; METTL18 (BioGRID) [PMID 23349634]; MLF2 (BioGRID) [PMID 22863883]; MOB3C (BioGRID) [PMID 37536630]; MST1R (IntAct/BioGRID) [PMID 35384245]; MTDH (BioGRID) [PMID 35271311]; MYC (BioGRID) [PMID 35013218]; NCAPH (BioGRID) [PMID 35271311]; NCL (BioGRID) [PMID 35271311]; NEIL1 (BioGRID) [PMID 33961781]; NIFK (BioGRID) [PMID 26186194]; NOC3L (BioGRID) [PMID 26344197]; NOMO3 (BioGRID) [PMID 35271311]; NOP16 (BioGRID) [PMID 35271311].
SRP72 interacts with NPM1 (IntAct/BioGRID) [PMID 26496610, 35271311]; NPM3 (BioGRID) [PMID 33961781, 35271311]; NR2C2 (BioGRID) [PMID 30463901]; NTRK1 (BioGRID) [PMID 25921289]; NUFIP2 (BioGRID) [PMID 35271311]; OGT (BioGRID) [PMID 32994395]; ORC1 (IntAct/BioGRID) [PMID 26496610]; PA2G4 (BioGRID) [PMID 35271311]; PABPC1 (BioGRID) [PMID 35271311]; PABPC4 (BioGRID) [PMID 35271311]; PCBP1 (BioGRID) [PMID 27684187]; PDCD4 (BioGRID) [PMID 35271311]; PDZD8 (BioGRID) [PMID 35271311]; PINK1 (BioGRID) [PMID 31300519]; PINX1 (IntAct) [PMID 17353931]; PLEKHA4 (BioGRID) [PMID 31091453]; POP1 (BioGRID) [PMID 35271311]; PRKN (BioGRID) [PMID 35256949, 35509820]; PRKRA (BioGRID) [PMID 33961781]; PRRC2A (BioGRID) [PMID 35271311]; PRRC2C (BioGRID) [PMID 35271311]; PSPC1 (BioGRID) [PMID 35271311]; PTPN1 (BioGRID) [PMID 32877691]; PURG (BioGRID) [PMID 33961781]; PYGM (IntAct/BioGRID) [PMID 23414517].
SRP72 interacts with PYHIN1 (BioGRID) [PMID 28077445]; QARS1 (BioGRID) [PMID 35271311]; RACK1 (BioGRID) [PMID 35271311]; RARA (BioGRID) [PMID 26496610, 35271311]; RBM28 (BioGRID) [PMID 33961781]; RBM34 (BioGRID) [PMID 33961781]; RBM8A (BioGRID) [PMID 35271311]; RC3H1 (BioGRID) [PMID 30209976]; RC3H2 (BioGRID) [PMID 30209976]; RECQL4 (BioGRID) [PMID 29229926]; RNF2 (BioGRID) [PMID 24457600]; RPAP1 (BioGRID) [PMID 17643375]; RPL10 (IntAct/BioGRID) [PMID 26496610, 35271311]; RPL10A (BioGRID) [PMID 35271311]; RPL11 (BioGRID) [PMID 33961781, 35271311]; RPL12 (BioGRID) [PMID 35271311]; RPL13 (BioGRID) [PMID 33961781, 35271311]; RPL13A (BioGRID) [PMID 35271311]; RPL14 (BioGRID) [PMID 35271311]; RPL17 (BioGRID) [PMID 33961781, 35271311]; RPL18 (BioGRID) [PMID 35271311]; RPL18A (BioGRID) [PMID 35271311]; RPL19 (BioGRID) [PMID 35271311]; RPL21 (BioGRID) [PMID 35271311]; RPL22 (BioGRID) [PMID 35271311].
SRP72 interacts with RPL23A (BioGRID) [PMID 35271311]; RPL24 (BioGRID) [PMID 35271311]; RPL26L1 (BioGRID) [PMID 35271311]; RPL27 (BioGRID) [PMID 35271311]; RPL27A (BioGRID) [PMID 35271311]; RPL28 (BioGRID) [PMID 33961781, 35271311]; RPL29 (BioGRID) [PMID 35271311]; RPL3 (BioGRID) [PMID 33961781, 35271311]; RPL30 (BioGRID) [PMID 33961781, 35271311]; RPL31 (BioGRID) [PMID 35271311]; RPL32 (BioGRID) [PMID 35271311]; RPL34 (BioGRID) [PMID 35271311]; RPL35 (BioGRID) [PMID 35271311]; RPL35A (BioGRID) [PMID 35271311]; RPL36 (BioGRID) [PMID 33961781, 35271311]; RPL36AL (BioGRID) [PMID 35271311]; RPL37A (BioGRID) [PMID 35271311]; RPL38 (BioGRID) [PMID 35271311]; RPL4 (BioGRID) [PMID 33961781, 35271311]; RPL5 (BioGRID) [PMID 35271311]; RPL6 (BioGRID) [PMID 35271311]; RPL7 (BioGRID) [PMID 35271311]; RPL7A (BioGRID) [PMID 35271311]; RPL8 (BioGRID) [PMID 35271311]; RPL9 (BioGRID) [PMID 35271311].
SRP72 interacts with RPL9P7 (BioGRID) [PMID 35271311]; RPL9P8 (BioGRID) [PMID 35271311]; RPLP0 (BioGRID) [PMID 33961781, 35271311]; RPLP1 (BioGRID) [PMID 35271311]; RPLP2 (BioGRID) [PMID 35271311]; RPS10 (BioGRID) [PMID 35271311]; RPS11 (BioGRID) [PMID 35271311]; RPS12 (BioGRID) [PMID 35271311]; RPS13 (BioGRID) [PMID 35271311]; RPS14 (BioGRID) [PMID 35271311]; RPS15 (BioGRID) [PMID 35271311]; RPS15A (BioGRID) [PMID 35271311]; RPS16 (BioGRID) [PMID 35271311]; RPS17 (BioGRID) [PMID 35271311]; RPS18 (BioGRID) [PMID 35271311]; RPS19 (BioGRID) [PMID 35271311]; RPS2 (BioGRID) [PMID 35271311]; RPS20 (BioGRID) [PMID 35271311]; RPS21 (BioGRID) [PMID 35271311]; RPS23 (BioGRID) [PMID 35271311]; RPS24 (BioGRID) [PMID 35271311]; RPS25 (BioGRID) [PMID 35271311]; RPS26 (BioGRID) [PMID 35271311]; RPS27 (BioGRID) [PMID 35271311]; RPS27L (BioGRID) [PMID 35271311].
SRP72 interacts with RPS28 (BioGRID) [PMID 35271311]; RPS3 (BioGRID) [PMID 35271311]; RPS3A (BioGRID) [PMID 35271311]; RPS4X (BioGRID) [PMID 35271311]; RPS5 (BioGRID) [PMID 35271311]; RPS6 (IntAct/BioGRID) [PMID 29568061, 35271311]; RPS7 (BioGRID) [PMID 35271311]; RPS8 (BioGRID) [PMID 35271311]; RPS9 (BioGRID) [PMID 35271311]; RPSA (BioGRID) [PMID 35271311]; RRBP1 (BioGRID) [PMID 35271311]; RRP12 (BioGRID) [PMID 26344197]; RRP1B (IntAct/BioGRID) [PMID 20926688, 35271311]; RUFY1 (BioGRID) [PMID 36282215]; SCARB2 (IntAct/BioGRID) [PMID 30833792]; SDAD1 (BioGRID) [PMID 35271311]; SEC61A1 (BioGRID) [PMID 35271311]; SEC61B (BioGRID) [PMID 34079125, 35271311]; SERBP1 (BioGRID) [PMID 35271311]; SIRT7 (BioGRID) [PMID 22586326]; SKIC2 (BioGRID) [PMID 35271311]; SKIL (IntAct/BioGRID/HPRD) [PMID 15231748]; SNW1 (IntAct/BioGRID) [PMID 20467437]; SOX15 (IntAct/BioGRID) [PMID 35140242]; SOX2 (IntAct/BioGRID) [PMID 23667531, 35140242].
SRP72 interacts with SPICE1 (IntAct/BioGRID) [PMID 26638075]; SQSTM1 (BioGRID) [PMID 33545068]; SRP14 (BioGRID) [PMID 26344197, 33961781, 35831314]; SRP19 (BioGRID) [PMID 33961781, 35271311, 35831314]; SRP54 (BioGRID) [PMID 33961781, 35271311]; SRP68 (IntAct/BioGRID/HPRD) [PMID 8388879, 16672232, 22939629, 26344197, 28514442, 33961781 and 2 more]; SRP9 (IntAct/BioGRID) [PMID 28514442, 33961781, 35271311]; SRPK2 (IntAct/BioGRID) [PMID 32707033]; SRPRA (BioGRID) [PMID 35271311]; SRPRB (BioGRID) [PMID 35271311]; SSB (BioGRID) [PMID 35271311]; SSR1 (BioGRID) [PMID 34079125, 35271311]; SSR3 (BioGRID) [PMID 35271311]; STAT3 (IntAct/BioGRID) [PMID 35140242]; STAU1 (BioGRID) [PMID 23125841, 35271311]; STAU2 (BioGRID) [PMID 35271311]; SULT2B1 (IntAct/BioGRID) [PMID 32296183]; SURF6 (BioGRID) [PMID 33961781]; TAGLN (IntAct) [PMID 32774160]; TARBP2 (BioGRID) [PMID 24778252]; TEX10 (BioGRID) [PMID 35271311]; TIPARP (BioGRID) [PMID 35439318]; TLX2 (IntAct/BioGRID) [PMID 35140242]; TLX3 (IntAct/BioGRID) [PMID 35140242]; TMEM237 (IntAct/BioGRID) [PMID 26638075].
SRP72 interacts with TOP2A (BioGRID) [PMID 35271311]; TOP3B (BioGRID) [PMID 35271311]; TP53 (BioGRID) [PMID 32807901]; TPT1 (BioGRID) [PMID 35271311]; TRIM25 (BioGRID) [PMID 29117863]; TRIM67 (BioGRID) [PMID 36215168]; TRMT1L (BioGRID) [PMID 35271311]; TULP3 (IntAct/BioGRID) [PMID 23414517]; UBE2M (BioGRID) [PMID 28581483]; USP10 (BioGRID) [PMID 35271311]; USP11 (BioGRID) [PMID 36490346]; USP14 (BioGRID) [PMID 30425250]; VAPA (BioGRID) [PMID 35271311]; VIRMA (BioGRID) [PMID 29507755]; WDR46 (BioGRID) [PMID 28514442, 33961781]; WDR5 (BioGRID) [PMID 33022573]; WWP2 (BioGRID) [PMID 31048545]; XPC (IntAct) [PMID 34591642]; XPO1 (BioGRID) [PMID 26673895]; YBX1 (BioGRID) [PMID 26343856]; ZBTB2 (BioGRID) [PMID 33301849]; ZC3H15 (BioGRID) [PMID 35271311]; ZC3H18 (BioGRID) [PMID 29298432]; ZNF346 (BioGRID) [PMID 33961781]; ZNF622 (BioGRID) [PMID 35271311].
SRP72 interacts with ZNF746 (BioGRID) [PMID 25315684]; ZRANB1 (BioGRID) [PMID 35944360].
SRP72 is in a complex with SRP14 (IntAct) [PMID 14681455, 34208095]; SRP19 (IntAct) [PMID 14681455, 34208095]; SRP54 (IntAct) [PMID 14681455, 34208095]; SRP68 (IntAct) [PMID 14681455, 34208095]; SRP9 (IntAct) [PMID 14681455, 34208095].